gastric diffuse adenocarcinoma
Xenopus tropicalis, Alliance of Genome Resources disease annotations

A gastric adenocarcinoma that is characterized by the presence of a diffuse infiltrate, composed of individual adenocarcinoma cells or groups of adenocarcinoma cells in a fibrous or mucoid stroma.

Identifier: DOID:6217
Synonyms: adenocarcinoma of linitis plastica type; diffuse type adenocarcinoma; diffuse type carcinoma
Parent terms: is a gastric adenocarcinoma
Evidence codes: IEA electronic annotation

Associated genes (7):
- itgb5 (integrin subunit beta 5): implicated via orthology, IEA based on mys (Dme)
- itgb1 (integrin subunit beta 1): implicated via orthology, IEA based on mys (Dme)
- itgb2 (integrin subunit beta 2): implicated via orthology, IEA based on mys (Dme)
- cdh3 (cadherin 3): implicated via orthology, IEA based on CDH1 (Hsa)
- cdh1 (cadherin 1, type 1): implicated via orthology, IEA based on CDH1 (Hsa)
- itgb6 (integrin subunit beta 6): implicated via orthology, IEA based on mys (Dme)
- itgb3 (integrin subunit beta 3): implicated via orthology, IEA based on mys (Dme)
